microRNA set: positive regulation of peptidyl-serine phosphorylation (GO:0033138)
Species: Mus musculus
Database: miEAA, GO Annotations indirect mature

microRNAs (200):
mmu-let-7b-5p, mmu-let-7d-5p, mmu-let-7i-5p, mmu-miR-101a-3p, mmu-miR-106a-5p, mmu-miR-10a-5p, mmu-miR-10b-5p, mmu-miR-1187, mmu-miR-1192, mmu-miR-1195, mmu-miR-1199-5p, mmu-miR-122-5p, mmu-miR-124-3p, mmu-miR-124-5p, mmu-miR-125b-5p, mmu-miR-126a-3p, mmu-miR-128-3p, mmu-miR-129-1-3p, mmu-miR-129-2-3p, mmu-miR-129-5p, mmu-miR-130a-3p, mmu-miR-130b-3p, mmu-miR-133a-3p, mmu-miR-135a-5p, mmu-miR-136-5p,
mmu-miR-139-5p, mmu-miR-142a-3p, mmu-miR-146a-5p, mmu-miR-148a-3p, mmu-miR-148b-3p, mmu-miR-149-5p, mmu-miR-150-5p, mmu-miR-152-3p, mmu-miR-155-5p, mmu-miR-15a-5p, mmu-miR-15b-5p, mmu-miR-16-5p, mmu-miR-17-3p, mmu-miR-17-5p, mmu-miR-181a-5p, mmu-miR-181b-5p, mmu-miR-182-5p, mmu-miR-1896, mmu-miR-1904, mmu-miR-1906, mmu-miR-1907, mmu-miR-190a-5p, mmu-miR-1933-5p, mmu-miR-1942, mmu-miR-1958,
mmu-miR-195a-5p, mmu-miR-1983, mmu-miR-199a-3p, mmu-miR-19a-3p, mmu-miR-19b-3p, mmu-miR-1a-3p, mmu-miR-1b-5p, mmu-miR-200b-3p, mmu-miR-203-3p, mmu-miR-204-5p, mmu-miR-206-3p, mmu-miR-20a-5p, mmu-miR-20b-5p, mmu-miR-210-3p, mmu-miR-214-3p, mmu-miR-218-5p, mmu-miR-2183, mmu-miR-21a-3p, mmu-miR-21a-5p, mmu-miR-223-3p, mmu-miR-224-5p, mmu-miR-26a-5p, mmu-miR-26b-5p, mmu-miR-27a-3p, mmu-miR-296-3p,
mmu-miR-297a-5p, mmu-miR-297b-3p, mmu-miR-297b-5p, mmu-miR-297c-5p, mmu-miR-298-5p, mmu-miR-29b-1-5p, mmu-miR-29b-2-5p, mmu-miR-29b-3p, mmu-miR-301a-3p, mmu-miR-301b-3p, mmu-miR-3059-5p, mmu-miR-3064-5p, mmu-miR-3072-3p, mmu-miR-3073a-5p, mmu-miR-3082-5p, mmu-miR-3085-3p, mmu-miR-3087-3p, mmu-miR-3088-3p, mmu-miR-3089-5p, mmu-miR-3098-3p, mmu-miR-30a-5p, mmu-miR-30c-5p, mmu-miR-30d-5p, mmu-miR-30e-5p, mmu-miR-3102-5p,
mmu-miR-3105-3p, mmu-miR-3110-5p, mmu-miR-322-5p, mmu-miR-324-3p, mmu-miR-329-3p, mmu-miR-331-3p, mmu-miR-339-5p, mmu-miR-340-5p, mmu-miR-342-3p, mmu-miR-342-5p, mmu-miR-343, mmu-miR-344d-3p, mmu-miR-344e-3p, mmu-miR-345-3p, mmu-miR-3470b, mmu-miR-3473c, mmu-miR-34a-5p, mmu-miR-34b-5p, mmu-miR-351-5p, mmu-miR-362-3p, mmu-miR-362-5p, mmu-miR-363-5p, mmu-miR-374b-5p, mmu-miR-377-3p, mmu-miR-381-3p,
mmu-miR-410-3p, mmu-miR-410-5p, mmu-miR-412-3p, mmu-miR-421-5p, mmu-miR-425-5p, mmu-miR-429-3p, mmu-miR-433-3p, mmu-miR-449a-5p, mmu-miR-452-5p, mmu-miR-463-3p, mmu-miR-466a-3p, mmu-miR-466a-5p, mmu-miR-466b-3p, mmu-miR-466b-5p, mmu-miR-466c-3p, mmu-miR-466c-5p, mmu-miR-466d-3p, mmu-miR-466d-5p, mmu-miR-466e-3p, mmu-miR-466e-5p, mmu-miR-466f-3p, mmu-miR-466i-3p, mmu-miR-466i-5p, mmu-miR-466k, mmu-miR-466l-3p,
mmu-miR-466l-5p, mmu-miR-466o-5p, mmu-miR-466p-3p, mmu-miR-466p-5p, mmu-miR-466q, mmu-miR-467f, mmu-miR-467g, mmu-miR-470-5p, mmu-miR-495-3p, mmu-miR-497a-5p, mmu-miR-499-5p, mmu-miR-503-5p, mmu-miR-5101, mmu-miR-5116, mmu-miR-5125, mmu-miR-5130, mmu-miR-5133, mmu-miR-5135, mmu-miR-539-3p, mmu-miR-539-5p, mmu-miR-541-5p, mmu-miR-546, mmu-miR-592-5p, mmu-miR-665-3p, mmu-miR-669c-3p,
mmu-miR-669n, mmu-miR-672-3p, mmu-miR-679-5p, mmu-miR-686, mmu-miR-6902-3p, mmu-miR-692, mmu-miR-7008-3p, mmu-miR-7026-3p, mmu-miR-703, mmu-miR-706, mmu-miR-709, mmu-miR-758-3p, mmu-miR-759, mmu-miR-7a-1-3p, mmu-miR-7a-2-3p, mmu-miR-7a-5p, mmu-miR-7b-5p, mmu-miR-804, mmu-miR-876-5p, mmu-miR-881-3p, mmu-miR-883a-3p, mmu-miR-883b-3p, mmu-miR-9-5p, mmu-miR-93-5p, mmu-miR-98-5p
